Organism: Homo sapiens
Source: Harmonizome dataset HPO Gene-Disease Associations
Set type: phenotype
Association: gene-phenotype associations by mapping disease genes to disease phenotypes
Measurement: association by data aggregation

Genes (9):
CFC1, CHD7, GATA6, GDF1, NKX2-5, NKX2-6, SEMA3E, TBX1, WASHC5

Gene list: double outlet right ventricle
OMIM mapping confirmed by DO. [SN]. (Human Disease Ontology, DOID_6406)
Link: http://compbio.charite.de/hpoweb/showterm?id=HP:0001719
